Term: primary biliary cholangitis
Species: Homo sapiens
Database: DISEASES (Jensen lab), experiments channel; confidence from 1 to 5
Description: A liver cirrhosis characterized by chronic and slow progressive destruction of intrahepatic bile ducts.
Identifier: DOID:12236
Synonyms: biliary cirrhosis; biliary liver cirrhosis; cholestatic cirrhosis; chronic nonsuppurative destructive cholangitis; obstructive liver cirrhosis; PBC
Parent terms: is a autoimmune disease of gastrointestinal tract; is a intrahepatic cholestasis; is a liver cirrhosis; is a primary immunodeficiency disease

Genes annotated directly: confidence 2, TIGA (137):
- HLA-DQB2 (major histocompatibility complex, class II, DQ beta 2)
- UPK2 (uroplakin 2)
- SERBP1 (SERPINE1 mRNA binding protein 1)
- ORMDL3 (ORMDL sphingolipid biosynthesis regulator 3)
- TNPO3 (transportin 3)
- CD80 (CD80 molecule)
- BCL9L (BCL9 like)
- DPEP2NB (DPEP2 neighbor)
- CD58 (CD58 molecule)
- ICAM3 (intercellular adhesion molecule 3)
- GSDMA (gasdermin A)
- PLEKHG6 (pleckstrin homology and RhoGEF domain containing G6)
- ASPDH (aspartate dehydrogenase domain containing)
- HLA-DRB5 (major histocompatibility complex, class II, DR beta 5)
- POU2AF2 (POU class 2 homeobox associating factor 2)
- ZPBP2 (zona pellucida binding protein 2)
- HLA-DPB1 (major histocompatibility complex, class II, DP beta 1)
- PSKH1 (protein serine kinase H1)
- HLA-DQA2 (major histocompatibility complex, class II, DQ alpha 2)
- LRRC3C (leucine rich repeat containing 3C)
- DPEP2 (dipeptidase 2)
- RARB (retinoic acid receptor beta)
- JOSD2 (Josephin domain containing 2)
- POGLUT1 (protein O-glucosyltransferase 1)
- IL23R (interleukin 23 receptor)
- DUS2 (dihydrouridine synthase 2)
- TYK2 (tyrosine kinase 2)
- IKZF3 (IKAROS family zinc finger 3)
- LBHD2 (LBH domain containing 2)
- BAD (BCL2 associated agonist of cell death)
- CTLA4 (cytotoxic T-lymphocyte associated protein 4)
- ARHGAP31 (Rho GTPase activating protein 31)
- PLCL2 (phospholipase C like 2)
- ESRRA (estrogen related receptor alpha)
- IL12RB2 (interleukin 12 receptor subunit beta 2)
- CD9 (CD9 molecule)
- ICAM5 (intercellular adhesion molecule 5)
- TMEM39A (transmembrane protein 39A)
- STAT1 (signal transducer and activator of transcription 1)
- CCDC88B (coiled-coil and HOOK domain protein 88B)
- ICAM1 (intercellular adhesion molecule 1)
- PGAP3 (post-GPI attachment to proteins phospholipase 3)
- TNFSF8 (TNF superfamily member 8)
- ELMO1 (engulfment and cell motility 1)
- HLA-DRB1 (major histocompatibility complex, class II, DR beta 1)
- SCNN1A (sodium channel epithelial 1 subunit alpha)
- KCNK4 (potassium two pore domain channel subfamily K member 4)
- BBS12 (Bardet-Biedl syndrome 12)
- DDX28 (DEAD-box helicase 28)
- IL21 (interleukin 21)
- HLA-DOA (major histocompatibility complex, class II, DO alpha)
- TRMT112 (tRNA methyltransferase activator subunit 11-2)
- GSDMB (gasdermin B)
- DPEP3 (dipeptidase 3)
- RPS6KA4 (ribosomal protein S6 kinase A4)
- IL12A (interleukin 12A)
- FDX2 (ferredoxin 2)
- GARIN5A (golgi associated RAB2 interactor 5A)
- LCAT (lecithin-cholesterol acyltransferase)
- IL21R (interleukin 21 receptor)
- ERBB2 (erb-b2 receptor tyrosine kinase 2)
- UGT3A1 (UDP glycosyltransferase family 3 member A1)
- CTRL (chymotrypsin like)
- SLC12A4 (solute carrier family 12 member 4)
- SPIB (Spi-B transcription factor)
- LTBR (lymphotoxin beta receptor)
- GPR137 (G protein-coupled receptor 137)
- GTF3C1 (general transcription factor IIIC subunit 1)
- MGAT5 (alpha-1,6-mannosylglycoprotein 6-beta-N-acetylglucosaminyltransferase)
- HLA-DRA (major histocompatibility complex, class II, DR alpha)
- MIEN1 (migration and invasion enhancer 1)
- HLA-DPA1 (major histocompatibility complex, class II, DP alpha 1)
- POU2AF1 (POU class 2 homeobox associating factor 1)
- NEMP2 (nuclear envelope integral membrane protein 2)
- PDGFB (platelet derived growth factor subunit B)
- ZGLP1 (zinc finger GATA like protein 1)
- NR1H2 (nuclear receptor subfamily 1 group H member 2)
- TIMMDC1 (translocase of inner mitochondrial membrane domain containing 1)
- POLD1 (DNA polymerase delta 1, catalytic subunit)
- RIN3 (Ras and Rab interactor 3)
- NFKB1 (nuclear factor kappa B subunit 1)
- CXCR5 (C-X-C motif chemokine receptor 5)
- IL7R (interleukin 7 receptor)
- BTNL2 (butyrophilin like 2)
- DENND1B (DENN domain containing 1B)
- CD28 (CD28 molecule)
- SLC39A8 (solute carrier family 39 member 8)
- CLEC16A (C-type lectin domain containing 16A)
- CDC42BPB (CDC42 binding protein kinase beta)
- KCNC3 (potassium voltage-gated channel subfamily C member 3)
- TNFSF15 (TNF superfamily member 15)
- CATSPERZ (catsper channel auxiliary subunit zeta)
- TSBP1 (testis expressed basic protein 1)
- GLS (glutaminase)
- LRRC4B (leucine rich repeat containing 4B)
- BTG4 (BTG anti-proliferation factor 4)
- TEX48 (testis expressed 48)
- RAVER1 (ribonucleoprotein, PTB binding 1)
- COL11A2 (collagen type XI alpha 2 chain)
- PDE4A (phosphodiesterase 4A)
- ICAM4 (intercellular adhesion molecule 4 (Landsteiner-Wiener blood group))
- SYNGR1 (synaptogyrin 1)
- SH2B3 (SH2B adaptor protein 3)
- POU2AF3 (POU class 2 homeobox associating factor 3)
- PSMB10 (proteasome 20S subunit beta 10)
- NAB1 (NGFI-A binding protein 1)
- TMEM163 (transmembrane protein 163)
- SPEF2 (sperm flagellar and cilia associated 2)
- IL4R (interleukin 4 receptor)
- DDX6 (DEAD-box helicase 6)
- EMC10 (ER membrane protein complex subunit 10)
- PRDX5 (peroxiredoxin 5)
- GRB7 (growth factor receptor bound protein 7)
- TNFAIP2 (TNF alpha induced protein 2)
- RAD51B (RAD51 paralog B)
- SLC24A4 (solute carrier family 24 member 4)
- ADPRH (ADP-ribosylarginine hydrolase)
- TNFSF11 (TNF superfamily member 11)
- PLA1A (phospholipase A1 member A)
- MANBA (mannosidase beta)
- EXOC3L4 (exocyst complex component 3 like 4)
- CAPSL (calcyphosine like)
- HLA-DQA1 (major histocompatibility complex, class II, DQ alpha 1)
- NFATC3 (nuclear factor of activated T cells 3)
- TAB1 (TGF-beta activated kinase 1 (MAP3K7) binding protein 1)
- NAPSA (napsin A aspartic peptidase)
- IGSF3 (immunoglobulin superfamily member 3)
- ATXN2 (ataxin 2)
- STAT4 (signal transducer and activator of transcription 4)
- IRF5 (interferon regulatory factor 5)
- KCP (kielin cysteine rich BMP regulator)
- PLCB3 (phospholipase C beta 3)
- RPL3 (ribosomal protein L3)
- CDC37 (cell division cycle 37, HSP90 cochaperone)
- TNFRSF1A (TNF receptor superfamily member 1A)
- LGMN (legumain)
- MYBPC2 (myosin binding protein C2)

Genes annotated directly: confidence 1, TIGA (124):
ABCA7, ACAD10, ANP32B, ARID3A, ASCL5, ATG5, ATP6V1F, BAZ1A, BRAP, C1orf53, CACNA1S, CCL20, CCR6, CD226, CDHR5, CEP43, CFAP161, CFAP20, CFAP263, CFD, CHP2, CNN2, CSNK2A2, CUX2, DAW1,
DEAF1, DGKQ, DNMT3A, DOK6, DRD4, DTNB, ELANE, EPS8L2, ETS1, FAM177A1, FCRL1, FCRL2, FCRL3, FCRL4, FGFRL1, FKBP2, FLNC, FOXR1, GAK, GINS3, GNPDA1, GPR31, GRIN3B, HEMGN, HES5,
IDUA, IL12B, IL16, IL18R1, IL1R1, IL33R, IL36R, IRF7, IRF8, ITGB8, KIF21B, KISS1R, LBH, LMNTD2, LRRC18, LRRC56, MACIR, MED16, MMEL1, NANS, NDFIP1, PANK4, PHETA1, PHLDB1, PHRF1,
PLCH2, PNMT, PPP1R14B, PRDM1, PRKCB, PRM1, PRM2, PRM3, PRSS54, PRTN3, PRXL2B, R3HDM4, RASSF7, RMI2, RNF212, RTTN, SCHIP1, SCT, SCYGR6, SCYGR7, SCYGR8, SLC19A3, SLC26A1, SOCS1, SPMIP1,
SPRY4, SRP54, ST8SIA4, STARD5, TCAP, TCP10L2, TET2, TMC3, TMEM175, TMEM259, TMEM80, TMEM9, TNFRSF14, TNP2, TREH, TRIM14, TRMO, TTC34, UBLCP1, UGT3A2, WDFY4, WDR18, YPEL5, ZC3HAV1
